Organism: Homo sapiens
Source: Alliance of Genome Resources disease annotations
Evidence codes: IAGP association of genotype and phenotype

Associated genes (1):
- POP1 (POP1 ribonuclease P/MRP subunit): implicated, IAGP

Disease: anauxetic dysplasia 2
A spondyloepimetaphyseal dysplasia that is has material basis in homozygous or compound heterozygous mutation in the POP1 gene on chromosome 8q22.
Identifier: DOID:0080962
Synonyms: ANXD2; POP1-RELATED CONDITION
Parent terms: is a autosomal recessive disease; is a anauxetic dysplasia
